# Class I classical Cys-based phosphatases

Organism: Homo sapiens
Source: HGNC gene groups

Class I phosphatases are grouped into the dual specificity phosphatases that can dephosphorylate tyrosine residues and also serine/threonine residues, and the protein tyrosine phosphatases that are subdivided into receptor and non-receptor types, which can dephosphorylate only tyrosine residues.

Dual specificity phosphatases (DUSP) (45):
SSH3 DUSP29 DUSP16 PTP4A2 DUSP9 TPTE DUSP15 DUSP10 TPTE2 PTP4A3 PTEN DUSP21 DUSP8 TNS2 DUSP23 DUSP28 PTPDC1 DUSP13A EPM2A STYXL1 DUSP22 DUSP18 DUSP5 CDKN3 DUSP1
DUSP6 PTPMT1 DUSP3 DUSP4 DUSP7 TNS1 DUSP19 DUSP11 PTP4A1 SSH2 STYX RNGTT SSH1 DUSP26 DUSP2 DUSP12 DUSP13B DUSP14 CDC14A CDC14B

Protein tyrosine phosphatases non-receptor type (PTPN) (18):
PTPN1, PTPN11, PTPN12, PTPN13, PTPN14, PTPN18, PTPN2, PTPN20, PTPN20CP, PTPN21, PTPN22, PTPN23, PTPN3, PTPN4, PTPN5, PTPN6, PTPN7, PTPN9

Protein tyrosine phosphatases receptor type (PTPR) (21):
- PTPRN2 (protein tyrosine phosphatase receptor type N2)
- PTPRE (protein tyrosine phosphatase receptor type E)
- PTPRS (protein tyrosine phosphatase receptor type S)
- PTPRB (protein tyrosine phosphatase receptor type B)
- PTPRC (protein tyrosine phosphatase receptor type C)
- PTPRJ (protein tyrosine phosphatase receptor type J)
- PTPRT (protein tyrosine phosphatase receptor type T)
- PTPRN (protein tyrosine phosphatase receptor type N)
- PTPRZ1 (protein tyrosine phosphatase receptor type Z1)
- PTPRR (protein tyrosine phosphatase receptor type R)
- PTPRU (protein tyrosine phosphatase receptor type U)
- PTPRK (protein tyrosine phosphatase receptor type K)
- PTPRH (protein tyrosine phosphatase receptor type H)
- PTPRA (protein tyrosine phosphatase receptor type A)
- PTPRG (protein tyrosine phosphatase receptor type G)
- PTPRD (protein tyrosine phosphatase receptor type D)
- PTPRQ (protein tyrosine phosphatase receptor type Q)
- PTPRF (protein tyrosine phosphatase receptor type F)
- PTPRVP (protein tyrosine phosphatase receptor type V, pseudogene)
- PTPRO (protein tyrosine phosphatase receptor type O)
- PTPRM (protein tyrosine phosphatase receptor type M)

Identifier: HGNC group 705
Parent terms: subgroup of Protein phosphatases
Child terms with annotated genes: Dual specificity phosphatases (DUSP) (45); Protein tyrosine phosphatases non-receptor type (PTPN) (18); Protein tyrosine phosphatases receptor type (PTPR) (21)
